# ZNF35 (zinc finger protein 35)

Organism: Homo sapiens
Source: ChEA3 tissue library, retina
Content: genes co-expressed with the factor in samples of this tissue

Co-expressed genes (300):
AC092881.1, TAS2R19, TAS2R18P, SRP72P2, TAS2R31, TAS2R64P, ANGPTL3, NUDT13, KRT18P31, RP11-767N6.2, TAS2R15P, TAS2R13, TAS2R20, CLDN20, RP11-351O1.4, RIMKLBP2, SPDYA, MAPK6P3, TAS2R14, RP11-393I2.2, CENPP, AC007256.5, DDX18P5, TNPO1P1, AP004289.2,
EEF1A1P32, RP4-814D15.1, RP11-568G11.4, RP11-576C12.1, FABP7P1, TAS2R46, TATDN2P2, RP11-160A9.3, RP11-974F13.5, ITGB3BP, AP004290.1, CRYZP1, TAS2R12P, AC159540.14, AC073410.1, SYCP3, HNRNPRP1, RP11-631M21.7, RIF1, SUMO4, RP11-631M6.3, ZFP69, PRSS48, RP11-484D2.3, RP11-474L11.5,
RP11-573M3.3, RP4-814D15.2, RP11-767L7.1, AC079807.3, AC006042.8, GUSBP3, RP5-916O11.3, BMS1P2, AC073052.1, NFXL1, ZNF852, RP3-509L4.3, RP11-723O4.6, FOXN2, PRELID1P3, PHF14, PIGFP2, TAF1A, RP11-216N14.7, RP11-673D15.7, PRMT1P1, FAM186B, MISFA, KRT18P63, AC092835.2,
TAS2R3, GAPDHP42, RPL7P7, PRORSD1P, RP4-633I8.3, RP11-317B17.4, RP11-603K19.1, ETF1P2, TAS2R50, RP5-966M1.7, RP3-472M2.2, CBX5P1, RBM22P4, RP11-278C7.1, RP11-677M14.6, RP11-312B8.2, RP11-380G5.3, ZNF670, RP11-477E3.2, MAPRE1P1, GTF2H2C, FAM217A, RP11-532F6.2, CTD-2339M3.1, SEPTIN7P6,
SMARCE1P1, RP11-144O23.8, RP11-506H20.2, TAS2R10, KRR1P1, RP11-100G15.12, RP4-682C21.2, HSPD1P11, RP11-486G15.1, RP11-673D15.8, RP11-731D1.1, AC018463.4, RP11-30L15.4, RNF138P1, PNPT1P1, DUTP7, AF131215.1, RP11-351O1.3, GPATCH2, SNRPGP18, RP4-591B8.2, RP3-415N12.1, RP11-211A18.2, RP11-474D14.2, RP11-366M4.11,
OTUD4P1, RPL7P11, NANOGP5, RPS7P15, CTD-2083E4.5, NUDT19P4, SEC14L1P1, MRPL22P1, PP2D1, AC140076.1, DCLRE1C, PHB1P4, NPM1P29, EBLN2, RP11-384B12.3, ERCC8, OSBPL9P4, RP11-181D18.4, RP11-491H9.4, RP11-21M7.2, FCF1P5, PRDX2P3, AC005042.2, AC007000.10, CTD-2381F24.1,
AC007790.4, NPM1P26, RPL12P31, KNOP1P2, AC002429.4, TAS2R63P, NEMP2, HADHAP1, CTD-2179L22.1, RP11-456P18.2, ZNF239, RP11-114M5.1, AC006994.1, AURKAP1, SACS, AC004980.7, AC003989.4, RP11-767L7.2, RP11-508N12.3, RP11-188C12.2, ELOCP19, RP4-728D4.3, AP004289.1, RAD17P2, TMEM14EP,
COX7CP1, RP11-420K10.1, ZBTB8OSP1, AC074367.1, RP11-337A23.5, PHB1P12, RBBP4P2, AC003989.3, RPS2P41, RP11-384B12.2, RP11-536L3.4, RP11-378J18.6, RP11-1264N5.1, NCBP1, RPL12P29, GPR52, SLC38A9, ZHX1-C8orf76, EXOSC3, PVRIG, RP11-263K4.1, RP11-451H23.1, GPHRA, CTD-2301A4.3, PHB1P2,
RP11-52I18.1, RP11-290L1.4, RP11-87O11.1, NRBF2P5, RP11-210N13.1, EEF1B2P7, POU5F1P4, RP11-477L16.2, SUGT1P2, ATP1B1P1, TFB1M, RP3-476K8.4, RP11-355O1.7, RP11-476C8.2, TATDN1P1, RP11-209D20.2, SETP5, ZSCAN25, RP5-849H19.2, EGLN3P1, RP1-179N16.3, FANCC, INTS7, RP11-311B14.1, SUV39H2,
AC092641.2, WDR33, RP11-453E17.4, CTD-3236F5.1, HUS1, RPL34P6, RP3-468K18.6, RP4-800M22.2, RP3-382I10.7, RP11-271C24.3, RP11-201O14.1, TXNP6, AC064850.4, PCDHGB8P, AC019070.1, PSAPL1, ETF1P1, AKR7A2P1, GNRHR, ABT1P1, RP11-95I19.2, RP11-529H22.1, CCDC138, KCNRG, HNRNPA1P68,
ANKRD61, GUSBP4, PHOSPHO2, C1GALT1P1, PDSS1P1, RP11-1174L13.2, RP11-46A10.8, RP11-2J18.1, CEP83, PHB1P6, CTD-2010I16.1, CHD1, GGNBP1, RP11-820K3.4, BRD7P4, AC130709.1, RP11-144C15.2, RP11-834C11.7, SLC23A1, SUMO2P16, CRIPTOP6, GPR22, NTAN1P2, PCDHGB9P, SLC35E2A,
RP11-235P11.1, CCT6A2P, ILF2P1, SDHAP2, RP11-173G21.1, RP11-820K3.2, RP11-10G15.4, ATXN7L1, DDX18P1, LRRC70, SLC2A3P4, HSPA8P15, PPP1R8P1, AC092664.1, HMGB1P14, NSRP1P1, GPR18, RP11-473O4.1, RP3-425C14.6, AC073069.2, GCFC2, OFD1P17, HINT1P2, TAF9BP1, RP11-340I6.6
